Therapeutic Target Database, clinical trial target

Drugs by highest clinical status
Phase 3: E-2609 (inhibitor); verubecestat (inhibitor)
Phase 2/3: AMG520 (inhibitor)

Function: Cleaves at the N-terminus of the A-beta peptide sequence, between residues 671 and 672 of APP, leads to the generation and extracellular release of beta-cleaved soluble APP, and a corresponding cell-associated C-terminal fragment which is later released by gamma-secretase. Cleaves APP with much more catalytic efficiency than for the wild-type. Responsible for the proteolytic processing of the amyloid precursor protein (APP).
EC number: EC 3.4.23.46
Class: Peptidase
Synonyms: Membrane-associated aspartic protease 2; Memapsin-2; KIAA1149; Beta-site amyloid precursor protein cleaving enzyme 1; Beta-site APP cleaving enzyme 1; BACE; Aspartyl protease 2; Asp 2; ASP2
Gene: BACE1
Target: Beta-secretase 1 (BACE1)
